Set: negative regulation of protein K63-linked ubiquitination
Species: Homo sapiens
Database: Harmonizome dataset GO Biological Process Annotations 2023
Description: Any process that stops, prevents or reduces the frequency, rate or extent of protein K63-linked ubiquitination. (Gene Ontology, GO_1900045)
Link: http://amigo.geneontology.org/amigo/term/GO_1900045
Set type: biological process
Association: gene-biological process associations from curated gene annotations
Measurement: association by literature curation

Genes (8):
CEP63 GPS2 OTUB1 OTUB2 PARP10 PLAA TRIP12 UBR5
